Organism: Homo sapiens
Source: ChEA3 tissue library, endocrine glands
Content: genes co-expressed with the factor in samples of this tissue

Co-expressed genes (300):
ZFYVE26, SUPV3L1, FRRS1, FOXN2, APC, ZKSCAN5, ETF1P2, SAMTOR, RP5-864K19.6, RIOK3, KDM5B, SBNO1, ETNK1, TEX10, RP11-613M10.8, POU5F1P4, TRAPPC8, CES3, TCF24, RP11-393I2.2, PUM1, RLF, DDX6, TOP3A, MARK2P8,
TMC2, RPL12P24, GEM, TTI2, ZNF292, RP11-392O18.2, RP3-521E19.3, OSTM1, UBR4, INTS6, DBF4, ADNP2, LATS2, AC004945.1, RP11-737O24.3, PRDX3P3, RP11-18B3.3, MXD1, ZNF207, OVGP1, PPM1D, MAGI2, LDLRAD3, AC006355.3, RP11-456P18.2,
MAP3K19, FBXW7, ASH1L, SNAPC1, CHD2, RP11-767N6.2, RP11-205A8.3, AC007279.2, TRPM7, NPM1P26, HYCC2, CREBRF, SRP72P2, RP5-1063M23.3, AP004290.1, PSMA2P1, RP11-640N20.6, NFKBIB, ADAM20, ZNF654, RP11-397P13.6, FLCN, APBA3, CBX5P1, TATDN1P1,
ATG14, CBX3P5, ATP8A2P2, UTP20, POU2F1, ZC3H11A, RBM15, ZBED6, RP11-201O14.1, POLR2J3, UAP1L1, MYCBP, RP11-224O19.4, TSC1, RP11-18B3.2, DLX2, AP5Z1, FGF5, MTCYBP32, HMGB1P14, TMEM38B, RNF114, FUBP1, LCORL, TAF2,
BRWD1, MTSS2, HMGB1P7, CTD-2540L5.9, IMMP1LP3, RBM19, ZSCAN20, MYSM1, MTCO3P19, ARL5B, PPP1R15A, GARRE1, SNX8, NEK10, SAMD8, RP3-522J7.5, TET2, COA7, SMG1, EPC1, RC3H2, RC3H1, HRH1, MTND5P26, SIAH1,
NCBP3, KLHL24, WDR26, NEMP1, APOBEC4, ATP6V0D1, MGA, RB1CC1, PIAS4, AC107983.4, ZNF322P1, EFCAB3, CHRM4, ATP13A3, WDR49, MTCO2P19, PIH1D2, TNKS2, MTND4P32, SIRT1, ELL, LARP4, CBARP, OGFOD1P1, RPL23AP30,
RASAL2, NSMCE2, RP11-101O6.2, RP11-210K20.6, AC007919.18, NUP58, ZNF35, FERP1, RP11-157K17.5, GAD2, RP11-345I18.4, KIF18A, CEP95, RP11-635N19.2, TET3, MTND4P15, RP11-1006G14.5, RP11-575G13.2, ZBTB40, LZTFL1, AP004289.1, RPL7AP65, RRP12, RPL21P121, RP11-474L11.5,
LIN7C, ST20, RP11-45M22.4, FNIP1, HECTD2, KYAT1, UBR5, SNIP1, CLK3P2, CCNT1, GCNT7, ATP6V1C1, NEU1, MTATP6P19, RP11-417N10.3, MIPEPP1, RHPN2, RP4-635A23.3, B4GALT3, RP11-63K6.1, TOX4, NFAT5, IQCJ, CTBP2P8, AC006539.3,
SLC23A1, LRRC37A5P, SLC43A1, C5orf34, GABPB1, RP11-123N4.4, POU4F3, KLHL11, MED28, GLMP, RP11-536L3.4, SETD2, ZNF878, PLD6, FBXL18, RPS3AP32, EPG5, REC114, FCF1, MIER1, SLC7A5P1, AGO3, TMEM135, ZNF841, RP11-95I19.2,
TMPRSS15, KHDC4, ZNF846, RP11-14I17.1, RNFT2, PAXBP1, ST18, RP11-46A10.8, DPY19L1P1, STYX, BTF3P6, AC092641.2, SAMD11P1, NOC3L, TRHR, RP1-232L22__A.1, RP11-507K12.1, G2E3, RELT, MARK2P17, FREY1, RP11-420A21.1, MTND6P32, SLC7A5P2, TBR1,
ZNF669, AFF4, ZGRF1, UBXN7, ADIPOR1, LY96, RP1-186E20.1, CYCSP4, STRN3, ZMYND19P1, AC005776.1, ABL2, YOD1, GAS2L3, SEBOX, HEXB, SON, STARD9, XRN1, DENND4A, LHX4, AMOTL2, ADAM21, TCF7, DIP2B,
ZNF543, ZNF317, OR2L13, CTD-2410N18.5, CELF1, GLA, TAS2R9, MIMS1, PEX13, KPNA4, C8orf88, ATAD5, CTNS, CCDC83, ABCE1, ZNF441, CKS1BP3, RP11-6C10.1, ZNF670, PALS2, CCDC17, CTD-2522E6.4, CCNT2, AC010240.2, NUFIP2

Transcription factor: ZFPM2 (zinc finger protein, FOG family member 2)
